# ZNF284 (zinc finger protein 284)

Organism: Homo sapiens
Source: ChEA3 tissue library, ovary
Content: genes co-expressed with the factor in samples of this tissue

Co-expressed genes (300):
RP13-210D15.8, ZBTB8B, DCLK3, RP11-548K12.5, GABRA1, VENTX, ZNF726, RP11-153M7.3, ATP5F1AP3, AC019109.1, CROCCP3, CTD-2410N18.5, CNDP1, RP11-356C4.6, GBP1P1, ATP1B4, CFAP299, PNPLA4, PPP1R11, CASP16P, RPS20P21, PNPLA1, CHGB, KLLN, NLGN4Y,
KCNJ3, RP11-536C10.1, GVQW1, GPR12, RPP14, GPR155, LLNLF-187D8.1, RP11-274B21.1, GDPGP1, LST1, RASGEF1B, OAZ3, RP1-261D10.1, MTAPP2, MLLT3, NEUROD1, STON1-GTF2A1L, CCDC174, RUNDC1, WWOX, RP11-5N19.3, GABRA3, GSG1, CTD-2544L4.1, RP4-569D19.5,
KLRC4, SNRNP35, MISO1, RP11-209M4.1, RP4-809F18.1, ABC13-47656900H15.1, PRR19, ZSCAN5A, SPACA9, MX2, HEPACAM, KAT14, PPM1B, AC109344.1, RP6-159A1.2, NCALD, RP11-438O11.1, NADK2, CR1, CYP2T3P, RP11-551L14.4, ACBD7, LPAR4, ATAD3C, PNN,
SHKBP1, AL121578.7, ASB18, LILRA5, SLC2A3P4, YWHAZP7, AC111200.2, PIEZO1P2, RRN3P3, RP11-404K5.2, RBFOX3, GLP1R, OSR1, MARVELD3, TAS2R30, TSGA13, BCLAF1P1, FLI1, RP11-566K19.12, RPL26P30, PAQR7, FLACC1, GRAMD4P3, RP11-736I10.2, BDP1P,
NDUFB5P1, KCNJ2, OR13C6P, ART3, PRXL2C, SBK1, DNAJA1P4, RFTN1P1, LYPLA1P3, TMCO5B, ICE2P1, IGFLR1, RP11-457D20.2, SLC25A48, RPS6P20, LGMNP1, RP11-333E13.4, ZSCAN22, TCTN1, AC005105.2, SDHCP1, SLC2A5, CTD-2509G16.3, FITM2, ZNF70,
AC020915.2, LRP2BP, TRIM22, TOB2P1, MYL12AP1, CHCHD2P8, OR7E125P, RP11-20P5.2, RPS15AP6, AC092638.2, RP11-177C12.4, ADAM12, ZDHHC15, RP11-169L17.3, CEP350, SHISA9, PCP2, ZNF397, CHTF8P1, TCF21, LAIR1, BTBD7P1, PPP4R3C, CYP4F29P, IL36A,
EIF3EP2, CTD-2116N17.1, NCBP3, LRRC69, MTMR12, IL5RA, ZNF321P, NGB, MARCKSL1P2, DCDC2B, LMOD3, MAP3K6, MRM3P2, THPO, C11orf87, WDR41, OR2S1P, NPM1P2, YWHAZP3, RP11-47I22.4, RP11-597D13.7, ATG10, CD300E, NLRP8, JAM2,
KRT18P5, NPFFR1, SLC25A51P1, DR1, ORC4, LTB4R, FAM227A, CFLAR, AC012454.4, AC007163.1, ZNF665, WFDC1, P2RX7, SFT2D3, ZNF713, SCD5, MAP1LC3A, MSL3, FYB2, CPSF7, RP11-1094M14.8, MMAA, CATSPER3, TMEM161B, LTBP2,
IGHV7-56, HSP90B2P, GPR157, AC004980.9, SCN3B, PACRGL, CDC20B, CICP13, TPTEP1, ZNF587, BMS1P21, DNAJC18, SPATA21, CFAP97D1, SULT1B1, MARVELD2, ST8SIA1, RP11-6L6.2, GTF2IRD2, GAPDHP52, DDX25, PPM1N, TBR1, NOS1AP, MYOG,
SUMO2P6, USP17L18, HCG22, UBE2D3P3, HTRA4, CHMP3, RP11-24B13.2, DNAI1, IL6RP1, GPM6A, MTCYBP13, HAUS6P3, CTSLP8, C20orf204, LRRC37BP1, ZNF527, MAGI2, LAMTOR3P2, PLXDC1, NPM1P10, RBM47, ARHGAP22, TCAM1P, PRSS37, RP11-561N12.1,
EFCAB9, TIPE3, DRC3, AC007560.1, RP5-859M6.1, SLC24A2, SSC5D, VN1R78P, ZNF766, TREML2, THEMIS, C16orf82, ZNF774, PRORY, DISP1, ALDH8A1, MTCO1P6, RP4-718P11.1, SLC14A2, RP11-77K12.5, SDCBPP3, RP11-38O23.4, RP11-11A5.1, FTO, AC226150.3,
RPL7P34, LDHAL6FP, ZNF670-ZNF695, RPS2P35, P2RX4, ZNF225, CCDC90B, BCL9P1, KLF18, KIR3DX1, PHACTR3, RPSAP48, COX7B, PCDHA10, RP11-216M21.1, USP49, RP11-101E3.5, AC073091.2, ZNF483, NCKAP1L, CTD-2007N20.1, ADGRD2, KLHL33, CCDC13, RPL7P24
